Set: Juvenile polyposis syndrome
Species: Homo sapiens
Database: Enrichr library Rare Diseases GeneRIF Gene Lists
Set type: genes associated with a disease
Resource: https://www.ncbi.nlm.nih.gov/gene/about-generif

Genes (12):
TGFA, BMP2, ENG, PTEN, PTGS2, SMAD4, SMAD9, DICER1, SMAD7, BMPR1A, TP53, STK11
